Gene list: Kasumi-1 cell
Species: Homo sapiens
Database: Enrichr library Tissue Protein Expression from ProteomicsDB
Set type: proteins with high abundance in a cell line or tissue by mass spectrometry
Resource: https://www.proteomicsdb.org/

Genes (301):
ABCG5 ALS2 AMIGO3 ANKRD26P1 ANP32D APC ARK2C ARTN ASB8 ATAD2 ATAD5 ATP5MC1 B3GNT4 BARX1 BBIP1 BCL11A BCL9 BEX4 BIRC7 BRD9 BRSK2 BTC BTG2 BTN2A2 C11ORF48
C11orf65 C1orf216 C22orf39 C5orf52 C8orf17 C8orf76 CARD10 CBLN3 CCDC107 CCNB1IP1 CCNG1 CD1D CD300LD CD5 CDC14B CDCA7L CDH10 CDYL2 CEBPE CEP152 CFAP90 CHD7 CHRNA9 CHRNB4 CHST10
CIMAP1D CIMIP6 CLEC10A CPLX3 CPLX4 CRTC3 CYP27C1 DAZAP2 DEFB130A DEUP1 DGCR6L DISC1 DLK1 DNAAF8 DNAJB3P DOT1L DUSP9 DYNLT4 DYTN E2F3 EEF1AKMT1 EFCAB11 EFCAB6 EFNA4 EID2B
ERCC6L2-AS1 ESCO1 ESS2 EVI2A F2RL2 FAM117A FAM156A FAM163A FAM182A FAM193A FAM27D1 FAM47E FAM90A2P FBXO48 FKBP6 FLI1 FOXI1 FOXO3 FOXO6 GABRA5 GATA1 GEN1 GFI1 GFI1B GMCL2
GNRH2 GPR119 GRINA GRXCR1 GSC2 H2AZ2 HARBI1 HCFC1R1 HHAT HMHB1 HMX2 HOXA10 HOXD4 HRH3 HSFX1 HYCC1 IKBKE-AS1 IKZF2 IL12RB1 IL1RAPL2 IL9R IPCEF1 KAT5 KAZN KCND3
KCNJ6 KCNMB4 KEL KLF11 KLF7 LARP1B LAT2 LINC00472 LINC03040 LIPM LMO1 LMX1B LYG2 LYL1 MAFIP MAGEB17 MAP1LC3C MCTP2 MFNG MLLT10 MN1 MR1 MTLN NEURL2 NFE2
NHSL1 NKAP NOL8 NR4A1 NRARP OAZ1 OLIG1 OLIG2 OR10S1 OR10X1 OR2B2 OR2V1 OR51G2 OR52E4 OR8K3 OTUD5 OTX1 PADI6 PAG1 PAMR1 PBX2 PDXDC2P PELI2 PGLYRP4 PIERCE1
PLA2G2C PLAAT4 PLD1 PLPP7 PMCH POLH PPP1R35 PPP4R1L PRAMEF1 PRDM4 PRDM8 PRLH PRM2 PROP1 PRR7 PRRT2 PRSS57 PVRIG PWWP2A R3HDM2 RADX RASGRP2 RFPL1 RFX7 RGPD8
RHEX RIMBP3 RIMS3 RIOK1 RLN3 RNF103 RPGR RPH3AL RUNX1 RUNX1T1 RXRG SAMD1 SAMSN1 SAXO4 SIGLEC12 SLC16A13 SLC22A20P SLC35D2 SLC35H1 SLC4A9 SLC5A10 SNRNP25 SPANXN4 SPINDOC SPINK6
SPIRE2 SPMIP2 SPNS3 SSBP3 SSX1 ST13P4 SUV39H1 SV2B TAAR2 TAC1 TAS2R38 TEX9 TFDP1 THAP2 THAP8 TIMM23B TMC8 TMEM154 TMEM158 TMEM183BP TMEM185B TMEM95 TMIGD2 TNFRSF19 TNFRSF25
TRAF3IP2 TRBC1 TRBV12-3 TRIM54 TUBA4B UCP3 USP17L7 USP20 USP42 VWA3B WWC3 XKR8 ZBTB34 ZDHHC11 ZFY ZHX3 ZKSCAN1 ZMYM5 ZMYND10 ZNF154 ZNF25 ZNF252P-AS1 ZNF266 ZNF286B ZNF322
ZNF324 ZNF324B ZNF345 ZNF367 ZNF430 ZNF439 ZNF440 ZNF462 ZNF500 ZNF517 ZNF521 ZNF549 ZNF577 ZNF578 ZNF610 ZNF624 ZNF630 ZNF683 ZNF688 ZNF709 ZNF765 ZNF766 ZNF800 ZNF805 ZNF850
ZSCAN22
